Phenotype: Abnormal protein N-linked glycosylation
Species: Homo sapiens
Database: Human Phenotype Ontology gene annotations
Description: An anomaly of protein N-linked glycosylation, i.e., an abnormality of the protein glycosylation process in which a carbohydrate or carbohydrate derivative unit is added to a protein via a nitrogen atom in an amino acid residue in a protein.
Identifier: HP:0012347
Parent terms: is a Abnormal protein glycosylation
Child terms with annotated genes: Abnormal isoelectric focusing of serum transferrin (45); Decreased galactosylation of N-linked protein glycosylation (1)

Genes with this phenotype in their diseases (5):
- VMA12 (vacuolar ATPase assembly factor VMA12): TMEM199-CDG (OMIM:616829, 4/4)
- COG4 (component of oligomeric golgi complex 4): COG4-CDG (ORPHA:263501, very frequent)
- EDEM3 (ER degradation enhancing alpha-mannosidase like protein 3): congenital disorder of glycosylation, type 2v (OMIM:619493, 12/12)
- SLC37A4 (solute carrier family 37 member 4): congenital disorder of glycosylation, type IIw (OMIM:619525, 7/7)
- ATP6AP1 (ATPase H+ transporting accessory protein 1): immunodeficiency 47 (OMIM:300972, 13/13)

Further genes annotated to more specific terms (41):
- ALG1 (ALG1 chitobiosyldiphosphodolichol beta-mannosyltransferase)
- ALG11 (ALG11 alpha-1,2-mannosyltransferase)
- ALG12 (ALG12 alpha-1,6-mannosyltransferase)
- ALG13 (ALG13 UDP-N-acetylglucosaminyltransferase subunit)
- ALG2 (ALG2 alpha-1,3/1,6-mannosyltransferase)
- ALG3 (ALG3 alpha-1,3- mannosyltransferase)
- ALG6 (ALG6 alpha-1,3-glucosyltransferase)
- ALG8 (ALG8 alpha-1,3-glucosyltransferase)
- ALG9 (ALG9 alpha-1,2-mannosyltransferase)
- ATP6AP2 (ATPase H+ transporting accessory protein 2)
- ATP6V0A2 (ATPase H+ transporting V0 subunit a2)
- ATP6V1A (ATPase H+ transporting V1 subunit A)
- ATP6V1E1 (ATPase H+ transporting V1 subunit E1)
- B4GALT1 (beta-1,4-galactosyltransferase 1)
- CAMLG (calcium modulating ligand)
- COG1 (component of oligomeric golgi complex 1)
- COG3 (component of oligomeric golgi complex 3)
- COG5 (component of oligomeric golgi complex 5)
- COG6 (component of oligomeric golgi complex 6)
- COG7 (component of oligomeric golgi complex 7)
- COG8 (component of oligomeric golgi complex 8)
- DDOST (dolichyl-diphosphooligosaccharide--protein glycosyltransferase non-catalytic subunit)
- DHRSX (dehydrogenase/reductase X-linked)
- DOLK (dolichol kinase)
- DPAGT1 (dolichyl-phosphate N-acetylglucosaminephosphotransferase 1)
- DPM1 (dolichyl-phosphate mannosyltransferase subunit 1, catalytic)
- DPM2 (dolichyl-phosphate mannosyltransferase subunit 2, regulatory)
- DPM3 (dolichyl-phosphate mannosyltransferase subunit 3, regulatory)
- GET4 (guided entry of tail-anchored proteins factor 4)
- MAGT1 (magnesium transporter 1)
- MAN1B1 (mannosidase alpha class 1B member 1)
- MGAT2 (alpha-1,6-mannosyl-glycoprotein 2-beta-N-acetylglucosaminyltransferase)
- MPDU1 (mannose-P-dolichol utilization defect 1)
- MPI (mannose phosphate isomerase)
- PGM1 (phosphoglucomutase 1)
- PMM2 (phosphomannomutase 2)
- RFT1 (RFT1 glycolipid translocator homolog)
- SLC35A2 (solute carrier family 35 member A2)
- SLC39A8 (solute carrier family 39 member 8)
- SRD5A3 (steroid 5 alpha-reductase 3)
- SSR4 (signal sequence receptor subunit 4)
